Organism: Homo sapiens
Source: ChEA3 tissue library, fibroblast
Content: genes co-expressed with the factor in samples of this tissue

Co-expressed genes (300):
RP11-46I8.1 NXNL2 TPH2 SKP1 UBE2G1 SAR1A LSM5 MROH7 SEC22B RP11-484L7.2 PSMA2 SPATA6L AK6 ACOT13 PSMG4 ARID5B RP11-536C10.3 SERPINA10 MTPAP CCDC122 RP1-102E24.1 ETNK1 ACSM2A HDIP1 ADH4
TLK1 SNRPG EIF4E FCRL5 TMEM33 NDUFV2P1 RP11-307A17.2 ARHGAP42P4 LSM6 CTD-2311M21.2 ZNF677 LSM12 CCDC30 EFCAB6 SFTPB C6orf62 NME7 CPAMD8 PINLYP SRP9 SMIM8 UQCRHP2 RWDD2B OCLN ZNG1B
HSBP1 ZNF557 GADL1 PAFAH1B2 STK33 RP11-362F19.2 PRXL2C CFAP69 TRAPPC3L COX16 CAPZA1 C4BPB PTPN7 RPP30 HNRNPH1 CMC1 SS18L2 TMEM209 RP11-301M17.1 RP11-64K7.1 EIF3M YWHAZ ANKLE1 ZKSCAN3 NUDCD2
BET1 TRA2A SPCS1 CHP1 CSNK1A1 PPP1CB GLIPR1L2 MRPL13 RBIS PDCL3P7 TMPRSS11BNL SDHD SCML4 CH17-472G23.2 LYRM4 SKA2 CNOT9 SACK1F CACUL1 LLPH PTCHD1 FAM47E PON3 SRSF6 FRG1HP
FAM221A PPIL4 MAGOHB EXOSC3 IYD TSLIG1 POU2AF1 MAPK1IP1L NLRP12 ZNF442 TMEM170A SYPL1 MRPL22 IFT25 LINC02898 AP002962.1 ELP4 DCDC1 RO60 VPS29 ANKRD36BP2 THUMPD1 ZCCHC7 BICC1 RP11-795H16.2
RP11-749H20.3 POGLUT1 SRP14 TAF9 PTBP2 RDH16 CD163 PDE6A EYS CAPZA2 RAB18 SRSF3 TSC22D1 PIGP DGKB TMEM14A SLC14A2 ARHGAP15 SYCP1 ASPA CCDC158 RPL15 TMEM35B ATP5PB TMEM60
MKKS POTEC MRPL42 PSMA5 PCDHA10 H3-3B NDUFB3 TMEM126A RP11-153M7.3 AEBP2 ZNG1A GALR1 OPRD1 RAP2B TOR1AIP2 ATP10B MISO1 FTLP2 NBDY HMGN3 FTLP3 ZNF486 HTRA4 BTF3L4 SEM1
DUSP11 C2orf81 ZNF670-ZNF695 TSPYL1 RP11-572P18.1 MTRES1 FBXO15 PSMB5 PTPRC CCDC169 RP11-23F23.3 ZNF471 PRRG4 ADAM32 ZNG1F B3GAT1 PSMA4 RD3 PIP4K2A PRDX3 PDE3B SLFN12L PCDHA4 RAMAC MRPS17
AGXT CCDC125 SVBP TOMM5 HTN1 CHURC1-FNTB NUDT5 RP5-1000K24.2 SDR42E1 ZNF793 KCNB1 KCP IGFL4 UBE2B WASHC3 NOS2P3 PSMA3 C12orf76 STRC CFAP221 WDR12 PTEN SRPRB TAF12 ACSBG1
CRYBB2P1 GPN1 ZFX SUMO1 DEMA1 DLD ZNF568 EPB41L4A TCAM1P UTP11 SFT2D1 CNIH4 C1orf56 TLL2 TVP23C MYLK3 RP11-113D6.10 HPF1 LILRA2 UNC13C NDUFA9 PAIP2 NAA20 SENP5 GMFG
TMPRSS2 BDH1 RP11-10A2.1 MRPL50 MEIS1 CRBN RPAIN LDHAL6CP DNAJC19 ONECUT3 ZSWIM7 POLR3KP2 NUP42 ATP5MJ IAH1 MYOM3 STAG3L4 CWC15 CYP46A1 TCAF2 PIGBOS1 TMC7 MARCHF6 ERGIC2 TNFRSF9
TBL1XR1 GGT6 ZNF721 NDUFA5 SSBP1 SPCS2 STMP1 ZFP14 DRAXIN PSMC6 FAM171B PPP3CA ERVW-1 INO80C CDC26 CDC42SE2 CTD-2554C21.2 OR4A14P PDS5B FAM86LP PDHB TECRL KGD4 COMMD2 PTRHD1

Transcription factor: ZNF585A (zinc finger protein 585A)
